iModulon: Redox iModulon
Species: Pseudomonas putida KT2440
Database: iModulonDB, dataset precise321
Function: Redox state homeostasis
Category: Stress
Method: independent component analysis of an RNA expression compendium
Expression variance explained: 0.63%

Member genes:
- PP_3332: putative cytochrome c-type protein [Energy production and conversion]
- PP_3333: conserved protein of unknown function [Function unknown]
- PP_5743: putative TonB-dependent receptor protein [Coenzyme transport and metabolism]
